MTERF1 (mitochondrial transcription termination factor 1)
Homo sapiens, ChEA3 tissue library, pancreas

Content: genes co-expressed with the factor in samples of this tissue

Co-expressed genes (300):
TRAPPC13, TASP1, ASB14, KRABD4, MYNN, AURKAP1, RMP64, HDX, SMIM8, ZNF230, ASTE1, ZNF138, PPHLN1, RP11-526D8.11, CCNH, PLET1, KANSL2, ZNF222, PLD6, TRMT5, DNTTIP2, HELQ, TFB2M, AC004980.9, POLR3F,
TRMO, PSMC2, GRAMD2B, NDUFA10, ABHD17B, AC006153.3, RBM48, WDR20, CH17-270A2.2, CDKL3, PCGF6, GVQW1, SRFBP1, SLC25A17, ADPRM, TRMT11, RPL7P19, DUSP11, NDUFAF7, COPS3, RMDN2, RP11-366M4.11, PRXL2C, GCFC2, LL22NC03-80A10.6,
SCFD1, TTC21B, RP11-18B3.2, ZNF614, SHLD3, RINT1, GTPBP10, RP11-235P11.1, ZNF699, NANP, NDUFB10P2, MFSD8, GPHRA, CNIH3, USP45, ZNF507, YTHDC2, BP-21201H5.1, RNF32, MTPAP, PSMD12, KLHL20, ECD, UTP15, RP11-467H10.1,
AC016894.1, MED21, NDUFAF5, MTRF1L, CPNE8, ATP5MKP1, RPL7P32, PABPC1P11, MTCO1P11, SPRTN, LCA5L, KCNJ13, ZC3H15, EEF1B2P7, MMADHC, ZNF287, RAD1, HOMER1, ZNF773, C18ORF21, GNPDA2, LYG1, MBIP, WDSUB1, RIOK2,
ZNF23, RPL23AP46, HNRNPA1P72, RP11-453N18.1, R3HCC1L, USP13, ZNF615, NIPSNAP3B, ZSCAN21, COQ10B, ZNF253, ERCC8, PET117, CCR9, DTD1, RP4-635E18.9, AC000367.1, RP11-500M8.7, SNX4, PTRH2, RFESD, KATNA1, ORC5, RBKS, ZNF473,
GAPDHP60, RP11-290L7.5, RPS6KB1, TAF9, TRMT61B, ANGPTL5, SEC22A, RNF138, BP-2171C21.6, RFPL3S, FBXO30, ZNF85, LRP2BP, RPL10P15, TXNP6, SETD6, MRPL39, FBXO16, ABITRAM, RLF, ZNG1F, KRT18P15, ZNF582, RP11-391J13.1, ZNF35,
PSMD6, RP11-4M23.4, USP51, IFNW1, NDUFAF4P1, NDUFAF4P4, RP11-244H3.4, MRPS23, ZNF564, SEC61A2, FDPSP3, TAF9B, NAA25, ZNF442, ACTBP8, RP3-354N19.3, LIAS, RNF8, HUS1, DDX18, ZNF570, PTBP2, C1QTNF3-AMACR, NDUFAF6, NME5,
IGFL3, FAM209A, RP11-114G11.3, RP11-134F2.8, ELAC1, MRPS22, PMS2P1, WFDC12, DPM1, TIMM21, NGDN, HBS1L, KIAA1586, WDR53, DPH6, PHAX, HDAC8, MTHFD2L, PHLPP2, PPM1D, RAB22A, KRT18P24, AIMP1, FAIM, ZNF566,
ZNF280C, SF3A3, AP000925.2, HNRNPA1P11, CTC-487M23.8, RP5-1052I5.2, RP11-411G7.2, RP11-573M3.3, ZNF433, PARP2, CEP97, RP11-167N24.3, ANKRA2, ZNF782, KDM4C, IRAK1BP1, NUP35, MTERF3, HSPD1P11, RAD17P2, SNX2, SETP10, CTD-3105H18.18, INTS10, TMEM68,
CDK7, DHX57, NPM1P17, APOO, AC006509.7, MAP4K3, ING3, ZNF709, ATR, TMEM247, MED7, HSPA14, TEX30, WRN, LTV1, NUP54, FASTKD2, NGLY1, SAMD8, ZNF700, TRIM60P14, ULK4P2, CTD-2372A4.1, NUP88, MGAT4EP,
ZNF79, SAR1B, CDC123, ZNF211, DUS4L, MRPL19, MED31, GTF2H5, HMGB1P4, ZNF644, BMS1P16, MRPL13, ABI2, ZUP1, RP11-75A9.3, ASMT, MS4A5, SPANXN5, VMA21, MCOLN3, NLRP13, RP11-713H12.2, MTHFD1P1, YAE1, RP11-421N8.1,
MRPL50, METTL21C, SNRPGP4, AP000662.9, GAPDHP42, H4C1, RELCH, SLC25A32, RPL35AP33, SKP1, CNEP1R1, SYNJ1, GIN1, PSMA6P1, CCDC59, NSUN6, CTC-287O8.1, SHLD2P3, GPHRB, ACKR2, PRIMPOL, POLR1F, KLHL27, KCNAB1, ZNF624
